HSMM
Homo sapiens, Harmonizome dataset Roadmap Epigenomics Cell and Tissue Gene Expression Profiles

Set type: cell type or tissue
Association: gene-cell type or tissue associations by differential expression of gene across cell types and tissues
Measurement: gene expression by RNA-seq

High expression (659):
PPME1, MYH3, CCNY, TMEM50A, RAPSN, CHRNB1, MOK, PALS1, PURB, LRRC17, SNAPC1, DNAJB4, TNFSF4, PLCB4, CDC42EP3, LANCL2, MRAS, ATP2B1, HEYL, NGFR, FBN1, PTTG1IP, DIPK2A, ADAMTSL1, ADARB1,
MPP4, ZNF668, ABL2, MAP3K7, MYL6B, FAM209A, CAVIN4, SLC35E3, UPRT, STARD13, GXYLT2, PLIN3, ANTXR1, HTRA1, NF2, MAP3K7CL, RCHY1, RTF2, LATS2, FKBP9, WDR5, UGGT1, RAPH1, SPATS2L, MAPKAP1,
VAMP5, LAMA2, SPARC, JAM3, CLIC4, EPDR1, MYL11, FBXO10, APBB2, P4HA2, ANKRD13A, LAMC1, P2RX6, SYTL2, NUAK1, OXSR1, RGMB, TBC1D19, ZSWIM6, IGFBP3, C2CD3, UGCG, RAMAC, CD82, RECK,
IFITM10, STAC3, DSEL, TNNC2, PRUNE2, KLHL41, OXTR, ZPR1, THSD1, EIF4E2, BBS5, HHAT, PRKD1, LOXL1, GIT2, PACSIN2, CDV3, CAP2, TBC1D12, CEMIP, RAD23B, ASAP2, CPPED1, LIMS1, MGAT2,
ADAM19, HERPUD1, CMKLR1, PKNOX1, SSPN, DUSP10, SETD7, SEMA7A, COPS7A, HAS2, TRIO, RASA1, ANXA6, RTN4, GRAMD2B, PODNL1, WWTR1, CYTH3, KIF5B, CDC73, SLC30A4, PIGS, CDK6, GLIPR2, ADAM12,
ARMCX5, TOR1A, CORO1C, ADAMTS14, ANAPC15, SHISA9, SSR3, PARD3B, RYR1, ANKRD28, EPG5, CNN3, CHST3, GGCX, TMEM248, TUBB6, HHIPL2, NDST1, CSF1, CCND1, NEDD4, DYSF, FADS3, TMSB10, NEB,
RBM28, PTPN21, EPS8, ERFE, SPTLC2, MTMR12, FSTL1, IRGQ, ARMC8, MARCHF3, PLEKHB2, ITGA11, LRP12, CYB5R1, SEPTIN11, ARSB, C1orf198, GOPC, CRIM1, PLOD1, DDAH1, TGFBI, RNF41, CRLF1, SIRPA,
ADAMTS12, RNF181, ZMAT3, ELP3, COL25A1, PRICKLE1, ATP2A1, MAMDC2, FTO, TULP4, CHN1, KCTD5, STAM, NPTX2, SLC26A4, SSR2, NOMO2, FRMD6, MFAP3L, OLFML3, PARVA, CHIC2, LIMS4, GNL3L, BIN1,
SCN5A, EFEMP2, CYRIA, ADAM10, MED27, MCU, DCUN1D3, AP2M1, ACVR1, RAB6C, AREL1, DDOST, SMAD3, FNDC5, ZNF583, LARP4B, KIAA0319L, STX2, BACE2, MYBL1, GALNT2, ASB1, TBX15, CTTNBP2NL, ZC3HAV1L,
PLAU, CHST15, SPATA9, COL5A2, TGFB2, MMP11, ZNF699, BMP8B, EEF1AKMT1, NSF, EXOG, TSPAN3, PAPSS1, GPR153, DAB2, CFL2, MEF2C, MAP4K3, WSB2, RASSF4, PTCD1, RDH5, PLEKHA6, TG, DAD1,
RBMS1, PICALM, SERPINE1, CERS5, RASAL2, CALU, LIMA1, ABCF2, CCDC80, NCEH1, TSPAN9, EMC1, SIRPB1, ALPL, P4HA3, MMP19, RNF121, PLOD2, ZNF469, TRIM8, MRC2, MFAP3, FERRY3, TTC9, VTA1,
CLOCK, TCAF1, XPNPEP1, DRG1, IRS1, SCRN3, UCK2, PDGFC, DMC1, ARHGEF2, ANXA2, ALPK2, EIF2B1, RHOBTB1, COL12A1, RTCA, LIF, GASK1B, ATP5MF-PTCD1, RSPRY1, SMAD1, DCTN4, TUFT1, SH3GLB1, PPFIA4,
ATXN10, ZNF442, NOL9, FTSJ1, RNF11, ARL4D, C9orf85, GPSM2, ITGB1BP2, TNFRSF10D, SEPTIN2, CLCN5, NUTF2, NCSTN, RHOA, CTHRC1, DEPDC7, MICU1, SNX18, FAM24B, DDR2, LIX1L, CEP112, NAALADL2, FECH,
HOOK3, ZBTB43, CRPPA, ITGA10, FAM13B, SH2D6, THBS1, STAT2, PRRC1, PKD2, BMPR2, GRSF1, COL8A2, COL5A1, TBCEL, MORC4, LTBP2, OLFML2A, HSF2BP, SMIM3, RAB40B, LOX, CRK, NEDD8-MDP1, DYNC1I2,
FGD4, UBE2F, EHD4, JKAMP, DLG1, AFAP1, BBS10, CALD1, ARMCX6, RNF217, PCDH9, RELL1, TMEM184C, PHF20L1, TGFBR2, ZEB1, SLC44A2, ZNF106, B3GALNT2, ARMCX1, SSH1, UBE3C, MXRA7, XRCC4, TNFAIP1,
GOSR2, C3orf38, ALDH1B1, SEC31A, VAMP3, INPP4B, MFN1, MPRIP, GYS1, PXDN, RAPGEF1, PTX3, FEZ2, PLAT, UTP11, DNAJC16, HIBADH, SLFN12, HARS1, PCDHB13, PRRT4, TUBA1A, CLTCL1, SLF2, TBL2,
DDX60L, RAB22A, CTDSPL, ARCN1, ZNF555, VKORC1, ATOSB, CAV1, EIF5AL1, EXT2, EIF4G2, KLHL20, SARDH, EIF2B2, TNNC1, TAF9B, C1GALT1, LBH, WBP1L, DCTD, LRRN4CL, CFAP20, FTSJ3, SEC23IP, TBX1,
UBC, ACTR8, STK39, TSG101, ZNF474, EIF3CL, SYNPO2, POMGNT1, SYNPO2L, TRAM2, MOB4, PRKRA, EIF2AK4, IGSF22, TICAM2, KLHL31, PITPNA, MOB1B, FERMT2, SUMF1, TRIM16, FAM168B, ACO1, CCDC3, ACVR2A,
CSRNP2, HEATR5A, BDNF, ERRFI1, MED20, CCNA1, SUMO3, NT5E, SGCB, HUS1, WDFY3, NRBP1, RBM4, ANXA5, WDR1, MYO18B, ZNF174, LMCD1, MSI2, CAV2, MAPK1, GPC1, ULBP2, USP22, AMIGO2,
TMED7-TICAM2, ADAM9, C5orf24, ATP10D, PTPN14, SURF4, VASH2, GPX7, SERTAD2, TCTA, ZSCAN32, ADAMTS6, CNEP1R1, MYL12A, QTMAN, SORT1, ATP6V1B2, RAB8A, COPS4, GNS, MORF4L2, DNTTIP1, P3H1, MMP2, AXL,
PORCN, WNT9A, GLS, ARHGAP22, NCAM1, COLGALT1, GRHPR, AMMECR1, STXBP4, MAP1A, SKP2, CCDC89, KPNA4, ITGA7, STMP1, BAG2, SEC61A1, CASS4, DDX19A, ECM1, BMP8A, RIC8A, POLR2B, SLC35D4, POLR2G,
C9, FNIP2, TOM1L2, STRN3, NOTCH2, MAN2B2, FER1L6, OSBP2, UBA3, HCFC2, TEX261, BCAR3, CHPF2, FAM114A2, TMPPE, ZNF2, SEMA3C, ACTR3, TCP11L1, RAP1GDS1, ATP6V0E1, AKIP1, GLIPR1, PLAUR, RIMBP3C,
SLC38A4, ACTA1, WNT5B, BRAP, UBE2D4, ADCY7, TMEM185B, TNIP1, REV3L, RBMS2, PRSS23, FAM32A, PYROXD2, ANKRD52, ATP5MF, VCF1, CDON, DAPK1, GAS6, RBM3, MCAM, GPR176, PEA15, ARF4, CDC27,
UBE2E2, SLC25A51, WFDC3, C5orf15, TRIM54, CILK1, DR1, SH3RF1, ALDH1L2, SACS, PKM, ACTN2, LCLAT1, RSU1, NEK11, ACTR10, INHBA, ARMCX2, NUP93, SFXN3, SNTB1, KCTD20, NPLOC4, PPM1F, GLT8D2,
ALG14, FAM20B, NID2, CALR, H2AZ2, TMEM98, PIGK, ZNF304, PPFIBP1, PARP3, ZNF597, CAPNS1, TFCP2, CLPTM1L, TWSG1, COL1A2, WWC2, COPB2, TNS3, DERL2, NEK10, TMCC1, PDZD11, SYNC, EXOC4,
ELOA, TMEM178A, BPNT2, NEFH, HIPK3, NNMT, CPLANE1, ATP6AP2, SNRPD3, PWP1, LGALS1, PDGFA, COL1A1, DCAF6, ZNF490, LOXL2, TAX1BP1, PADI2, FITM1, LINC03124, FAM114A1, RB1, CKAP4, GALNT7, FAM151B,
ARFGAP3, TMEM182, SLC8A1, IFFO1, LOXL3, DNAL1, KLF12, TAF12, FRS2

Low expression (556):
CA11, CERS4, MTMR8, SLC29A2, FAM27B, KLHDC9, SNCA, RIBC1, RNF168, ST20, SLC37A1, EPB41, PLEKHG1, SLC68A1, ANKRD20A4P, RAB3D, LRRC4B, WNT11, ARG2, AP1G2, PDGFD, ANKRD20A2P, ZNF467, SLC25A23, DHDH,
ZDHHC11, METTL25B, ZDHHC14, CAMSAP3, TC2N, C1orf115, MORN3, UBXN11, FCHO1, ANKEF1, TNK1, LTBP4, ZDHHC23, TMEM74B, ACP5, PLA2G4A, ABCA5, FXYD2, FBXO2, CPNE8, TRIB1, TMEM91, GPC3, CRISPLD1, TENT4A,
CXADR, ZNF710, ADGRL1, ICA1, NYAP1, EPB41L4A, SNX10, CHCHD10, TLR2, TBX6, B4GALNT4, SLC18B1, CACNA1F, NKD2, RAVER2, P2RY1, CDHR3, UBE2D2, PIM1, CABIN1, NEIL1, SYTL1, DOC2A, NUP62CL, TAF15,
HPGD, KMT2E, RBM39, CCDC88B, GCA, FAM27C, ZFP36L2, CES3, C15orf62, ORC2, LTB, CARD14, TRIM39-RPP21, F8A1, NAPRT, LMTK3, MGAT4A, ANKRD13C-DT, PRDX2, TTC19, ZC3H13, ST3GAL6, LXN, CPT1B, CDK11A,
EPHX2, NCF1, C6orf136, DIPK1B, TYSND1, ABCB1, NSUN7, NOS3, PRRT1, CARD11, CTTNBP2, ANKZF1, SLC27A3, ARHGAP45, MAP4K2, TMC8, SH2D3A, PAGR1, MSMP, HNRNPD, FTL, SEMA4D, ZSWIM9, FAN1, MZT2A,
FGR, ABCG1, KHK, ESRP2, ANKRD6, HINT3, CHN2, ZNF385A, KANK3, ZDHHC11B, SH2D3C, OARD1, STRBP, NMRAL1, DSC2, PPWD1, CDS1, WFIKKN1, PIM3, YBX2, ABHD3, CTC1, TRIM39, SULT1A4, MAFB,
HDHD3, STAG3L1, ITM2A, KIF26A, PHACTR4, TRIM65, ESPN, DENND11, GRID2IP, THOC6, F2RL1, HPCA, CELF5, PCDH1, CHD8, NIT1, COL9A3, LMTK1, WNK2, RUNDC3B, AFF1, HTATSF1, PRKD2, APOBR, ZNF706,
DCST2, CLSTN3, MANSC1, ZNF213, RPP21, ARAP2, DBP, GCHFR, PITPNC1, CCDC9, KCNK4, PICK1, MON2, NOXA1, CYP21A2, SH2D2A, TESMIN, LRATD2, RASIP1, AMN, DMTN, EDA, CYP2R1, KRI1, MMP25,
RASEF, MAPK8IP2, SNAI3, PRR14, RAD9A, MTX1, LITAF, FGF17, FRAT2, CYP51A1, RGL2, LLGL2, KIFC2, TEKT2, DBNDD2, ZSWIM5, TNXB, HSD17B1P1, CAPN12, IFNLR1, SRCIN1, EFCAB12, KLC4, TAFAZZIN, EGFL8,
RNF144A, STXBP2, RHOF, GARNL3, IL27RA, RMND5B, HCFC1R1, ARHGEF16, OTULINL, HLA-DMB, TMEM200B, CNFN, SIRT5, PELI1, ADAMTS3, PRRG2, DHRS13, MMEL1, NBEAL2, PIK3CB, ZCCHC2, ECSIT, FANCF, ARAP3, HAUS4,
C22orf46P, HTATIP2, HIRIP3, TMC5, SNAPC4, DUOX2, INO80E, GNAO1, LRRD1, INPP5J, SULT1A3, CREBZF, FBXO46, RASGEF1B, RERE, APBA3, MAP3K10, KIF5A, PILRB, OLFM2, H1-10, CHRNA7, ATXN7L1, COMTD1, TRAPPC14,
CLASP1, ZNF263, ISYNA1, DGAT2, PCYT1B, MUC1, SLC22A23, CISH, PFKFB2, TAGLN3, GAPDHS, RBM47, SLC60A1, FIP1L1, PRKCZ, NUP62, NOP53, C14orf93, ACP6, BRICD5, BDH1, HNRNPH3, RAB40C, USP21, EEIG1,
CITED4, RALGAPA2, EFHC2, ASB13, SHC2, FN3K, BEX2, FGFR2, SLCO4A1, UNK, NSMCE4A, INO80, SPMIP8, ZNF296, NFATC2, KAT2A, ANKHD1, B3GALT4, ZBTB48, NCKAP5, TUT1, PRCD, SPINT1, SLC47A1, GAK,
SLC27A5, NINJ1, GCNT2, GCLC, SULF2, ZNF787, HOOK1, PGGHG, JPH4, PPA2, MYPOP, RBM33, BROX, TMEM170A, NUCLEOLIN, RBM17, PNCK, TAF4, PDZD2, SS18L2, NFE2, LRRC45, PRXL2A, MIIP, PET100,
NCAPH2, COMMD7, REC8, EIF1, USP48, PCSK6, ABCA10, ALDH2, CBR4, MERTK, NUDT8, CNKSR1, DENND1C, PELI3, PARD6B, ODAD3, KAT6B, ZNF630, TIMM9, DDTL, CC2D2B, NYNRIN, ANKHD1-EIF4EBP3, HNRNPA3, PLA2G4B,
L3MBTL4, TM7SF2, CRTC2, TOR2A, ZNF781, ARID3B, STARD10, PLEKHG4, PIDD1, GET4, POMZP3, NLRP2, SCAPER, MOB3B, PLCL2, CYSTM1, CSGALNACT1, LRSAM1, RNF167, H2AC25, SLC5A11, FAM167B, MKNK2, WBP2, RMI1,
SYNCRIP, ZNF219, IRF3, SNRNP70, PPP1R35, PLLP, INTS10, MZF1, MIF4GD, TSNARE1, PCDH12, PHKA2, ARTN, TNFRSF11A, TULP2, RNASEH2C, MUC3A, PLCXD1, B3GNT7, FAF1, CD74, ST14, JAK3, RHOU, C9orf72,
LY6G5B, C17orf107, NAMPTP1, TLDC2, WASH4P, EIF4EBP3, RECQL5, SYNGAP1, GTPBP3, RUNX3, SETD1A, TRPM6, LEMD2, DEF6, ARPC3, ING2, SGF29, KIAA0753, CACHD1, ELMO1, HLA-DMA, CLASRP, AMT, CWC22, ZNF581,
PHF1, KANSL1, SEC11C, IL17RB, PPP2R5A, TBC1D22B, PPP1R16A, DTX3, ANP32B, DOCK8, TMUB1, CHRFAM7A, CBX8, DLG3, NMB, COASY, CPSF1, SLTM, ITPKB, LEAP2, POLL, H3-3B, CYB561, CD83, PNRC1,
PIP4P1, MADD, ZNF212, C17orf75, C1QTNF12, RASGRF2, NUP214, ADCK2, JMJD7-PLA2G4B, GSDMB, PWWP2B, TTC32, MFNG, TLE2, PDE7A, SLX1B, UBALD2, CRYM, MAMDC4, PRSS8, AIFM3, ZNF587, MPND, AEBP2, SUCLG1,
POLG2, RSBN1L, TIMM29, GABBR1, NDUFA3, C6orf163, THEM6, NAMPT, GATAD2B, C2orf69, CLN3, TRAF2, TMEM102, CIMAP1B, EXOC3L2, CC2D1A, SETD1B, SAMD10, FOS, HLA-DPA1, FAM117B, DVL2, VAMP4, SPEN, ENTPD1,
CXXC1, MIB2, PLIN4, MZT2B, FHIT, PNN, GOLGA6L9, INAFM1, NPC2, GIGYF1, ZNF552, OCIAD2, CFAP410, ATG16L2, PLEKHG6, KDM6B, CCNK, EGLN2, DHX29, DNAH2, CIDEB, AATF, EBF4, PPM1L, RIPOR3,
STAG3L3, CFP, SEMA4B, DIAPH1, SRRM2, CDK10
